Organism: Mus musculus
Source: miEAA, MNDR mature

microRNAs (1):
- mmu-miR-145a-5p

microRNA set: thrombosis
